Gene set: Extracranial germ cell tumor childhood
Species: Homo sapiens
Database: Enrichr library Rare Diseases AutoRIF Gene Lists
Set type: genes associated with a disease
Resource: https://amp.pharm.mssm.edu/geneshot/

Genes (194):
KLRK1, NES, CADM4, MVD, PGF, PKHD1, AFP, MSI1, CPE, PTGS2, CCND2, HMOX1, TCF3, TNFSF8, NCAM1, PROM1, CD40, APC, CASP8, URGCP, TFAP4, BCL2L1, BBC3, HLA-T, IFNB1,
SDC1, EIF4E, WIF1, STK11, CCND1, FGF2, SMAD4, BMPR2, EIF4ENIF1, SPP1, EFNA2, BCL2L11, GSTZ1, BAK1, NGFR, CD44, LGALS1, BAX, EFS, CD81, ATM, ERAP1, IL15, MDM2, GLI1,
BIRC5, HPR, CDH1, DLK1, TPM3, GFAP, XCL2, POLE, FOXO3, CASP9, SP1, BCL2, CD274, CRX, SMAD2, RELA, TNFRSF11A, HPSE, MSX1, EEF1A2, MAGEA1, REN, NDRG2, KIT, HDAC10,
PTEN, ALK, MAPK8IP2, GAP43, POU5F1, AGO2, IGF1R, SOX2, MGMT, MMP2, SRC, AKT1, KDM1A, PRAF2, TP53, ATRX, CDKN1A, CHD5, FLT4, ASZ1, ARC, MAGEA3, TFAP2C, VDR, KLF4,
SOCS3, XIAP, GPI, NOTCH1, DLL1, PTS, ELAVL4, SMC4, TFAP2A, ZBTB17, CDKN2B, LIMK2, HGF, HAND2, EGFR, CDK2, WAC, TP53I3, HIF1A, CCL2, HOXA9, PRPS2, TNFSF11, HDAC1, CTNNB1,
GAL, CD34, SIRT6, SMC2, NGF, FAS, BMI1, LEF1, MTDH, GLI2, RIPK3, IRF1, CD9, TBX3, CASP3, PAK4, BIRC3, PARP1, MMP14, TNKS, STAT3, CTAG1B, TGFB1, ATR, MYCN,
CDK9, SPARC, PTK2, ERBB2, CD4, PGC, HSF1, QSOX1, GAPDH, TUBB3, NFKB1, CDKN2A, MSC, JAG1, CD63, GSK3B, MYC, CD80, STRADA, VIM, ERAP2, GSTP1, RACK1, TERT, KDM5B,
EXTL1, PHOX2B, CD276, CTCF, GPRC5C, CDK4, HAND1, TNFRSF11B, ITLN1, PDK1, BAD, VIP, DCDC2, TNF, SMS, MTOR, ACTA2, VEGFA, EGF
